# histone acetyltransferase activity

Organism: Mus musculus
Source: miEAA, miRPathDB GO Molecular function mature

microRNAs (1):
- mmu-miR-3086-3p
